# Hemolytic Anemia MP:0001585

Organism: Mus musculus
Source: Enrichr library MGI Mammalian Phenotype Level 4 2024
Set type: genes associated with a phenotype
Resource: http://www.informatics.jax.org/

Genes (28):
Abcg5, Ank1, Cd47, Cd59a, Epb41, Foxo3, Hba-a1, Hbb, Hk1, HLA-DQB1, Il2ra, Lcat, Ldha, Nfe2l2, Nmnat3, Pklr, Prdx1, Prdx2, Prkaa1, Prkab1, Prkag1, Slc20a1, Slc4a1, Spta1, Sptb,
Add1, Tpi1, Uros
